Organism: Rattus norvegicus
Source: Rat Genome Database disease ontology annotations
Evidence codes: ISO sequence orthology

Genes annotated directly (1):
- Chd6 (chromodomain helicase DNA binding protein 6): ISO from ClinVar

Disease: adult spinal cord ependymoma
Identifier: DOID:7788
Parent terms: is a small intestine carcinoma; is a spinal cord ependymoma
